Compound: nalbuphine
Species: Homo sapiens
Database: DSigDB
Evidence: ChEMBL activity

Targets (4):
- CYP1A2 (cytochrome P450 family 1 subfamily A member 2)
- CYP2D6 (cytochrome P450 family 2 subfamily D member 6 (gene/pseudogene))
- CYP3A4 (cytochrome P450 family 3 subfamily A member 4)
- OPRK1 (opioid receptor kappa 1)
